Gene list: tricyclodecane-9-yl-xanthogenate
Species: Homo sapiens
Database: Harmonizome dataset CTD Gene-Chemical Interactions
Link: http://ctdbase.org/detail.go?type=chem&acc=C046498
Set type: chemical
Association: gene-chemical associations by manual literature curation
Measurement: association by literature curation

Genes (8):
MAPK1, HSPD1, MAPK3, NOS2, APOA1, TNF, PTGS2, CRP
